# negative regulation of developmental process

Organism: Mus musculus
Source: Gene Ontology annotations
Aspect: biological process
Further genes annotated only to more specific terms: 1090
Evidence codes: IEA electronic annotation

Any process that stops, prevents or reduces the rate or extent of development, the biological process whose specific outcome is the progression of an organism over time from an initial condition (e.g. a zygote, or a young adult) to a later condition (e.g. a multicellular animal or an aged adult).

Genes annotated directly: involved in, IEA (10):
- Dll1 (delta like canonical Notch ligand 1)
- Gdf11 (growth differentiation factor 11)
- Gsk3a (glycogen synthase kinase 3 alpha)
- Gsk3b (glycogen synthase kinase 3 beta)
- Mecp2 (methyl CpG binding protein 2)
- Sema3a (sema domain, immunoglobulin domain (Ig), short basic domain, secreted, (semaphorin) 3A)
- Sema3b (sema domain, immunoglobulin domain (Ig), short basic domain, secreted, (semaphorin) 3B)
- Sema3d (sema domain, immunoglobulin domain (Ig), short basic domain, secreted, (semaphorin) 3D)
- Sema3e (sema domain, immunoglobulin domain (Ig), short basic domain, secreted, (semaphorin) 3E)
- Sema3g (sema domain, immunoglobulin domain (Ig), short basic domain, secreted, (semaphorin) 3G)

Identifier: GO:0051093
Synonyms: down regulation of developmental process; down-regulation of developmental process; downregulation of developmental process
Parent terms: is a negative regulation of biological process; is a regulation of developmental process
Regulates: negatively regulates developmental process
Child terms with annotated genes: negative regulation of germinal center formation (2); negative regulation of tolerance induction (2); negative regulation of Wnt signaling pathway involved in heart development (1); negative regulation of mitochondrial fusion (11); negative regulation of cell differentiation (799); negative regulation of epidermis development (17); negative regulation of isotype switching (4); negative regulation of embryonic development (2); negative regulation of retinal cell programmed cell death (3); negative regulation of muscle organ development (20); negative regulation of developmental growth (120); negative regulation of hair follicle development (7); negative regulation of nervous system development (170); negative regulation of blood vessel remodeling (3); negative regulation of epithelial cell proliferation involved in prostate gland development (7); negative regulation of dendritic spine development (18); negative regulation of cartilage development (32); negative regulation of biomineral tissue development (28); negative regulation of neuron projection regeneration (22); negative regulation of mesenchymal cell proliferation involved in ureter development (1); negative regulation of kidney development (4); negative regulation of mitochondrial fission (8); negative regulation of animal organ morphogenesis (3); negative regulation of pre-B cell receptor expression (1); negative regulation of neuron projection arborization (1); negative regulation of bone trabecula formation (4); negative regulation of cardiac chamber formation (1); negative regulation of vasculature development (121); negative regulation of lymphangiogenesis (4); negative regulation of muscle tissue development (19); negative regulation of stem cell population maintenance (22); negative regulation of bone development (5); negative regulation of adipose tissue development (6); negative regulation of thyroid gland epithelial cell proliferation (1); negative regulation of apoptotic process involved in development (6); negative regulation of morphogenesis of an epithelium (8); negative regulation of gonad development (5); negative regulation of metanephric S-shaped body morphogenesis (1); negative regulation of metanephric comma-shaped body morphogenesis (1); negative regulation of dendrite development (12); negative regulation of branching morphogenesis of a nerve (3); negative regulation of synapse maturation (3); negative regulation of ovarian follicle development (2); negative regulation of mesoderm development (4); negative regulation of ectoderm development (2); negative regulation of lamellipodium morphogenesis (3); negative regulation of mesenchymal cell proliferation involved in lung development (2)
